Alpha-1,3-glucosyltransferases
Homo sapiens, HGNC gene groups

Identifier: HGNC group 447
Parent terms: subgroup of Glycosyltransferases

Members (2):
- ALG6 (ALG6 alpha-1,3-glucosyltransferase)
- ALG8 (ALG8 alpha-1,3-glucosyltransferase)
